Bat SARS coronavirus HKU3: curated Gene Ontology annotations
Source: UniProt-GOA
Evidence codes: ISS sequence or structural similarity

cysteine-type deubiquitinase activity (molecular function, GO:0004843)
- 1a (Replicase polyprotein 1a): enables, ISS

methyltransferase cap1 activity (molecular function, GO:0004483)
- rep (Replicase polyprotein 1ab): enables, ISS

host cell cytoplasm (cellular component, GO:0030430)
- rep: located in, ISS
